Vitamin D3
Homo sapiens, DSigDB

Evidence: approved drug, PubChem bioassay activity

Targets (12):
- ABCB1 (ATP binding cassette subfamily B member 1)
- ALOX15 (arachidonate 15-lipoxygenase): Potency 15.8489 uM
- AR (androgen receptor): Potency 19.3174 uM; AR Potency (uM) 67.9623 uM
- CYP3A4 (cytochrome P450 family 3 subfamily A member 4): Potency 31.6228 uM
- ESR1 (estrogen receptor 1): Potency 15.8489 uM
- GMNN (geminin DNA replication inhibitor): Potency 23.715 uM
- HSPB1 (heat shock protein family B (small) member 1): Ratio Potency (uM) 51.3984 uM
- MAPT (microtubule associated protein tau): Potency 22.3872 uM
- NFE2L2 (NFE2 like bZIP transcription factor 2): Ratio Potency (uM) 20.6824 uM; Potency 21.4916 uM; Potency 23.7101 uM
- PPARG (peroxisome proliferator activated receptor gamma): Potency 54.4439 uM
- RORC (RAR related orphan receptor C): Potency 37.578 uM
- VDR (vitamin D receptor): Potency 25.1189 uM
